# YWHAE

Organism: Homo sapiens
Source: Enrichr library BioPlex 2017
Set type: proteins that physically interact with the named protein or belong to its complex
Resource: http://bioplex.hms.harvard.edu/

Genes (19):
- SPATA13 (spermatogenesis associated 13)
- NKD2 (NKD inhibitor of Wnt signaling pathway 2)
- SMTNL2 (smoothelin like 2)
- CGN (cingulin)
- SAMD4A (sterile alpha motif domain containing 4A)
- FAM163A (family with sequence similarity 163 member A)
- STAC (SH3 and cysteine rich domain)
- PAK6 (p21 (RAC1) activated kinase 6)
- KIAA0930 (KIAA0930)
- CRTC2 (CREB regulated transcription coactivator 2)
- ENTREP1 (endosomal transmembrane epsin interactor 1)
- BRAF (B-Raf proto-oncogene, serine/threonine kinase)
- TFEB (transcription factor EB)
- DMTN (dematin actin binding protein)
- RIN1 (Ras and Rab interactor 1)
- TESPA1 (thymocyte expressed, positive selection associated 1)
- SAMD4B (sterile alpha motif domain containing 4B)
- PLEKHG5 (pleckstrin homology and RhoGEF domain containing G5)
- PRICKLE3 (prickle planar cell polarity protein 3)
